# transmembrane receptor protein serine/threonine kinase activity (GO:0004675)

Organism: Homo sapiens
Source: miEAA, GO Annotations indirect mature

microRNAs (355):
hsa-let-7a-5p, hsa-let-7b-5p, hsa-let-7c-5p, hsa-let-7f-2-3p, hsa-miR-101-3p, hsa-miR-106a-5p, hsa-miR-106b-5p, hsa-miR-10a-5p, hsa-miR-10b-5p, hsa-miR-1185-1-3p, hsa-miR-1185-2-3p, hsa-miR-1197, hsa-miR-1200, hsa-miR-1207-3p, hsa-miR-1224-5p, hsa-miR-1237-3p, hsa-miR-1237-5p, hsa-miR-124-3p, hsa-miR-1247-3p, hsa-miR-1253, hsa-miR-125b-5p, hsa-miR-1264, hsa-miR-1276, hsa-miR-1277-5p, hsa-miR-128-1-5p,
hsa-miR-128-2-5p, hsa-miR-1281, hsa-miR-1285-3p, hsa-miR-1297, hsa-miR-1304-3p, hsa-miR-130a-3p, hsa-miR-130b-3p, hsa-miR-1321, hsa-miR-1343-3p, hsa-miR-135b-5p, hsa-miR-139-3p, hsa-miR-142-5p, hsa-miR-145-5p, hsa-miR-1468-3p, hsa-miR-147a, hsa-miR-148a-3p, hsa-miR-148b-3p, hsa-miR-153-3p, hsa-miR-15a-5p, hsa-miR-15b-5p, hsa-miR-16-5p, hsa-miR-17-5p, hsa-miR-181c-5p, hsa-miR-182-5p, hsa-miR-1827,
hsa-miR-186-5p, hsa-miR-18a-5p, hsa-miR-190a-3p, hsa-miR-1910-3p, hsa-miR-1915-3p, hsa-miR-192-5p, hsa-miR-195-5p, hsa-miR-196a-5p, hsa-miR-196b-5p, hsa-miR-197-3p, hsa-miR-1972, hsa-miR-1976, hsa-miR-199a-5p, hsa-miR-19a-3p, hsa-miR-19b-3p, hsa-miR-202-5p, hsa-miR-203a-3p, hsa-miR-204-5p, hsa-miR-20a-5p, hsa-miR-20b-5p, hsa-miR-21-5p, hsa-miR-210-3p, hsa-miR-211-5p, hsa-miR-216a-5p, hsa-miR-22-3p,
hsa-miR-223-5p, hsa-miR-2278, hsa-miR-23a-5p, hsa-miR-23b-5p, hsa-miR-24-3p, hsa-miR-25-3p, hsa-miR-2682-5p, hsa-miR-26a-5p, hsa-miR-26b-5p, hsa-miR-296-5p, hsa-miR-29a-5p, hsa-miR-301a-3p, hsa-miR-301b-3p, hsa-miR-302b-3p, hsa-miR-302c-5p, hsa-miR-302d-3p, hsa-miR-302f, hsa-miR-3065-5p, hsa-miR-3120-5p, hsa-miR-3121-3p, hsa-miR-3127-3p, hsa-miR-3133, hsa-miR-3140-3p, hsa-miR-3153, hsa-miR-3187-5p,
hsa-miR-3192-3p, hsa-miR-32-5p, hsa-miR-3200-5p, hsa-miR-335-5p, hsa-miR-338-3p, hsa-miR-33a-3p, hsa-miR-342-3p, hsa-miR-34a-3p, hsa-miR-34a-5p, hsa-miR-34b-5p, hsa-miR-34c-3p, hsa-miR-34c-5p, hsa-miR-3609, hsa-miR-3616-5p, hsa-miR-363-3p, hsa-miR-365a-3p, hsa-miR-3666, hsa-miR-367-3p, hsa-miR-3680-3p, hsa-miR-3689d, hsa-miR-370-3p, hsa-miR-371a-5p, hsa-miR-371b-5p, hsa-miR-372-3p, hsa-miR-372-5p,
hsa-miR-373-3p, hsa-miR-373-5p, hsa-miR-377-5p, hsa-miR-378g, hsa-miR-384, hsa-miR-3920, hsa-miR-3978, hsa-miR-409-3p, hsa-miR-424-5p, hsa-miR-4266, hsa-miR-4270, hsa-miR-4279, hsa-miR-4295, hsa-miR-431-5p, hsa-miR-4310, hsa-miR-4311, hsa-miR-4316, hsa-miR-4324, hsa-miR-4438, hsa-miR-4441, hsa-miR-4465, hsa-miR-4479, hsa-miR-448, hsa-miR-4485-5p, hsa-miR-4486,
hsa-miR-4488, hsa-miR-449a, hsa-miR-449b-5p, hsa-miR-449c-5p, hsa-miR-4505, hsa-miR-450b-3p, hsa-miR-4514, hsa-miR-4521, hsa-miR-454-3p, hsa-miR-455-3p, hsa-miR-4638-3p, hsa-miR-4649-3p, hsa-miR-4650-5p, hsa-miR-4668-3p, hsa-miR-4671-3p, hsa-miR-4684-5p, hsa-miR-4690-5p, hsa-miR-4691-5p, hsa-miR-4692, hsa-miR-4695-3p, hsa-miR-4695-5p, hsa-miR-4697-5p, hsa-miR-4699-3p, hsa-miR-4705, hsa-miR-4709-3p,
hsa-miR-4713-3p, hsa-miR-4722-3p, hsa-miR-4724-5p, hsa-miR-4726-3p, hsa-miR-4731-5p, hsa-miR-4732-5p, hsa-miR-4739, hsa-miR-4751, hsa-miR-4753-5p, hsa-miR-4755-5p, hsa-miR-4756-5p, hsa-miR-4762-3p, hsa-miR-4768-5p, hsa-miR-4772-3p, hsa-miR-4779, hsa-miR-4796-3p, hsa-miR-488-3p, hsa-miR-495-3p, hsa-miR-497-5p, hsa-miR-499a-3p, hsa-miR-499b-3p, hsa-miR-5004-5p, hsa-miR-5006-3p, hsa-miR-5011-5p, hsa-miR-504-5p,
hsa-miR-505-3p, hsa-miR-5088-3p, hsa-miR-510-3p, hsa-miR-511-3p, hsa-miR-515-5p, hsa-miR-5189-5p, hsa-miR-518a-3p, hsa-miR-518b, hsa-miR-518c-3p, hsa-miR-518d-3p, hsa-miR-518f-3p, hsa-miR-5197-3p, hsa-miR-519a-3p, hsa-miR-519b-3p, hsa-miR-519c-3p, hsa-miR-519d-3p, hsa-miR-519e-5p, hsa-miR-520a-3p, hsa-miR-526b-3p, hsa-miR-541-5p, hsa-miR-544b, hsa-miR-548ag, hsa-miR-548ah-5p, hsa-miR-548ai, hsa-miR-548aj-5p,
hsa-miR-548aw, hsa-miR-548az-5p, hsa-miR-548ba, hsa-miR-548c-3p, hsa-miR-548f-5p, hsa-miR-548g-5p, hsa-miR-548l, hsa-miR-548n, hsa-miR-548t-5p, hsa-miR-548u, hsa-miR-548x-5p, hsa-miR-551b-5p, hsa-miR-552-5p, hsa-miR-5571-3p, hsa-miR-5584-5p, hsa-miR-5585-3p, hsa-miR-5590-3p, hsa-miR-561-3p, hsa-miR-5688, hsa-miR-5689, hsa-miR-5692a, hsa-miR-570-3p, hsa-miR-570-5p, hsa-miR-573, hsa-miR-574-5p,
hsa-miR-5787, hsa-miR-580-3p, hsa-miR-582-5p, hsa-miR-583, hsa-miR-590-5p, hsa-miR-595, hsa-miR-603, hsa-miR-606, hsa-miR-6080, hsa-miR-6086, hsa-miR-610, hsa-miR-612, hsa-miR-6134, hsa-miR-616-5p, hsa-miR-619-5p, hsa-miR-623, hsa-miR-630, hsa-miR-637, hsa-miR-638, hsa-miR-6501-3p, hsa-miR-6506-5p, hsa-miR-6511a-5p, hsa-miR-6513-3p, hsa-miR-655-3p, hsa-miR-656-3p,
hsa-miR-660-3p, hsa-miR-6724-5p, hsa-miR-6727-3p, hsa-miR-6733-5p, hsa-miR-6736-3p, hsa-miR-6739-5p, hsa-miR-6742-3p, hsa-miR-6747-3p, hsa-miR-6750-5p, hsa-miR-6754-5p, hsa-miR-6756-3p, hsa-miR-6758-3p, hsa-miR-6758-5p, hsa-miR-6764-5p, hsa-miR-6770-5p, hsa-miR-6773-5p, hsa-miR-6777-3p, hsa-miR-6783-3p, hsa-miR-6783-5p, hsa-miR-6787-3p, hsa-miR-6791-3p, hsa-miR-6792-3p, hsa-miR-6802-3p, hsa-miR-6806-5p, hsa-miR-6808-5p,
hsa-miR-6809-5p, hsa-miR-6816-3p, hsa-miR-6817-3p, hsa-miR-6818-5p, hsa-miR-6822-5p, hsa-miR-6829-3p, hsa-miR-6832-3p, hsa-miR-6832-5p, hsa-miR-6833-3p, hsa-miR-6838-5p, hsa-miR-6840-3p, hsa-miR-6846-5p, hsa-miR-6848-5p, hsa-miR-6851-5p, hsa-miR-6852-5p, hsa-miR-6856-5p, hsa-miR-6860, hsa-miR-6867-5p, hsa-miR-6872-3p, hsa-miR-6873-3p, hsa-miR-6877-5p, hsa-miR-6880-5p, hsa-miR-6888-3p, hsa-miR-6890-3p, hsa-miR-6893-5p,
hsa-miR-7-5p, hsa-miR-7106-5p, hsa-miR-7110-3p, hsa-miR-7113-5p, hsa-miR-7151-3p, hsa-miR-7157-5p, hsa-miR-7159-5p, hsa-miR-7160-5p, hsa-miR-7161-5p, hsa-miR-7162-3p, hsa-miR-765, hsa-miR-766-5p, hsa-miR-769-3p, hsa-miR-7847-3p, hsa-miR-7849-3p, hsa-miR-7975, hsa-miR-7977, hsa-miR-8055, hsa-miR-8062, hsa-miR-8080, hsa-miR-8485, hsa-miR-885-3p, hsa-miR-9-5p, hsa-miR-92a-3p, hsa-miR-92b-3p,
hsa-miR-93-5p, hsa-miR-940, hsa-miR-942-5p, hsa-miR-95-5p, hsa-miR-9500
